TG(20:1(11Z)/20:5(5Z,8Z,11Z,14Z,17Z)/20:4(5Z,8Z,11Z,14Z))
Homo sapiens, Harmonizome dataset HMDB Metabolites of Enzymes

Link: http://www.hmdb.ca/metabolites/HMDB50802
Set type: metabolite
Association: protein-metabolite associations by manual literature curation
Measurement: association by literature curation

Genes (34):
- APOA1 (apolipoprotein A1)
- APOA4 (apolipoprotein A4)
- APOA5 (apolipoprotein A5)
- APOB (apolipoprotein B)
- APOC3 (apolipoprotein C3)
- APOE (apolipoprotein E)
- CD36 (CD36 molecule (CD36 blood group))
- CEL (carboxyl ester lipase)
- CES1 (carboxylesterase 1)
- CETP (cholesteryl ester transfer protein)
- CPT1A (carnitine palmitoyltransferase 1A)
- CPT1B (carnitine palmitoyltransferase 1B)
- CPT2 (carnitine palmitoyltransferase 2)
- DGAT1 (diacylglycerol O-acyltransferase 1)
- DGAT2 (diacylglycerol O-acyltransferase 2)
- LIPA (lipase A, lysosomal acid type)
- LIPC (lipase C, hepatic type)
- LIPE (lipase E, hormone sensitive type)
- LIPF (lipase F, gastric type)
- LIPG (lipase G, endothelial type)
- LPL (lipoprotein lipase)
- MGLL (monoglyceride lipase)
- MOGAT1 (monoacylglycerol O-acyltransferase 1)
- MOGAT2 (monoacylglycerol O-acyltransferase 2)
- MOGAT3 (monoacylglycerol O-acyltransferase 3)
- MTTP (microsomal triglyceride transfer protein)
- P4HB (prolyl 4-hydroxylase subunit beta)
- PLB1 (phospholipase B1)
- PNLIP (pancreatic lipase)
- PNLIPRP1 (pancreatic lipase related protein 1)
- PNLIPRP2 (pancreatic lipase related protein 2 (gene/pseudogene))
- PNPLA3 (patatin like domain 3, 1-acylglycerol-3-phosphate O-acyltransferase)
- PNPLA4 (patatin like domain 4, phospholipase and triacylglycerol lipase)
- SLC27A1 (solute carrier family 27 member 1)
